Gene list: Albright's hereditary osteodystrophy
Species: Homo sapiens
Database: Enrichr library Rare Diseases GeneRIF Gene Lists
Set type: genes associated with a disease
Resource: https://www.ncbi.nlm.nih.gov/gene/about-generif

Genes (22):
PDGFRB PDE4D FGD1 H19 STX16 GRB10 WNK1 PRKAR1A CGA PTH1R PTH PDGFB PTHLH GNAS-AS1 TRH FGF23 GNAS GNAO1 IGF2 SNURF TSHR SLC20A2
